Organism: Homo sapiens
Source: ChEA3 tissue library, fibroblast
Content: genes co-expressed with the factor in samples of this tissue

Co-expressed genes (300):
SRSF6, EIF2S3, ZNF121, PAFAH1B2, UBE2W, LIN7C, PHACTR2, SERINC5, TOR1AIP2, SACK1F, AEBP2, CSNK1A1, LSM12, B3GAT1, MIER1, TMEM33, SET, RNF168, TBL1XR1, BRWD1, EIF4E, RAB21, NUDT19, SLC39A10, TMTC3,
TMEM41B, C6orf62, CAPZA1, ADGRV1, INO80D, ZNF681, MACC1, WNK3, ZNF286A, TSPYL1, DCUN1D1, ARF6, MORF4L1, PTBP2, ENAH, PCDH11X, REST, ZNF813, TLK1, PPP6R3, HELLS, TMEM170A, FOXP1, ARHGAP8, B3GALT1,
TRA2A, ZBTB44, THUMPD1, STRN3, CHP1, DDAH1, ZNF141, ZNF525, JMJD1C, SEC22B, ORC2, PTEN, FHDC1, SLC24A2, PPP1CB, DNAJC3, RAP2C, MLLT3, ZNF486, CACUL1, RO60, NANOG, ATCAY, PRELID3B, RBMS3,
DPYSL2, RAB33B, SMU1, DCUN1D4, GCNT2, FZD3, THRAP3, ETNK1, MAPK1IP1L, SHH, BICC1, MRPL42, AP002962.1, DNMT3B, TNRC6B, UBE2G1, VASH2, RAP2B, TET1, MDN1, FHIP1A, TMEM209, CCDC169, PGGT1B, XRCC2,
DOCK5, MAK16, G3BP1, SHISA2, RBM47, NAA15, UBE4A, GTF2E1, ZNF43, VMA21, WIPF3, ZNG1A, RAB11FIP1, DCP2, EYA3, NAA25, RP11-111F16.2, CARMIL1, ARHGAP15, MYO5C, CORO2A, MOB1A, ZNF761, FMO5, AXL,
EIF3M, EAF1, RESF1, NHSL1, FAM124A, RP11-229P13.2, LCLAT1, TRIM71, CECR2, RIF1, ITPR2, CHST6, ZFX, PIP4K2A, RP11-313J2.1, SAR1A, SENP5, HSPA4, MED12L, EML6, PLEKHH1, PCDHA10, P2RY1, LCK, CYP20A1,
INSR, CYP46A1, MIDEAS, N4BP2, MTPAP, PREX2, PWWP2A, SLC39A9, CTD-2311M21.2, ANK3, BAG4, ARHGDIG, AASS, CALN1, GNG4, POU2F1, ZNF483, LMOD3, SNRPEP2, CBX5, SFTPB, IGF2BP1, PGBD5, RAB39A, PCDHGA8,
PIM2, PLCE1, TERF1, ZNF451, CDC42SE2, BEND4, SALL4, FLVCR1, RP11-694O4.1, PDS5B, PPP3CA, SLC41A2, KCNG3, SAR1B, PAN3, TPH1, DIPK2A, SLC30A7, PRSS40A, OCLN, SHPRH, ME2, SRGAP2C, RP11-113D6.10, ZNF678,
NR6A1, SLC25A37, GPR63, ZNF626, SBNO1, LIN28A, ACVR2B, OPN1SW, FAM117B, RSL1D1, CXADR, EML4, TRIM24, NPM1, TMEM167A, SLC52A3, JARID2, PDE3B, BICDL2, RAB11FIP4, TEX15, CNOT9, PCNP, ADGRG2, PKIB,
RP11-611O2.3, MYO15A, NECAB1, FOXI3, TUNAR, BNIP2, GGT6, ING3, CCDC141, DDX52, RNF125, HMGN3, SRSF3, GPM6A, DBT, NLRP12, EIF4EP2, RP11-362F19.2, KNOP1, SLC22A11, PALS2, MYSM1, ARID2, SERPINA10, NUP155,
PATJ, BTF3L4, ZNF557, FAM169A, KIAA1586, TMX1, ANKRD40, KCNC2, SRFBP1, ZNF850, RPL17P19, RP11-572P18.1, TULP4, CYP2B7P, ZNF826P, MARCKS, SUGT1, PIF1, PCDHGA10, CEACAM22P, GPBP1, ZNF662, FAM47E, SLC15A2, SYCP1,
UBE2B, PPP2R5C, FBXO36, ZSCAN2, ATRX, MAP1B, GRK3, L1TD1, RICTOR, CD2AP, MARCHF6, RP11-255H23.2, PRDX3, ANKLE1, TPH2, YIPF5, RP11-484L7.2, DMBT1L1, CARNMT1, ZNG1E, ETV6, GDAP2, RP11-536C10.3, GABRB3, ZFP42

Transcription factor: SKIL (SKI like proto-oncogene)
